Gene set: Reactive systemic amyloidosis
Species: Homo sapiens
Database: Enrichr library DisGeNET
Set type: genes associated with a disease
Resource: https://www.disgenet.org

Genes (26):
AGER, APCS, CRP, CYCS, HERPUD1, HEY2, HLA-DRB1, IAPP, IL18, IL1A, IL1B, MAZ, MBL2, MEFV, MMP1, MOK, NLRP3, SAA1, SAA2, SAA@, SOD1, TARDBP, TLR2, TLR4, TNFRSF1A,
TTR
